Organism: Escherichia coli K-12
Source: Gene Ontology annotations
Aspect: molecular function
Evidence codes: IBA biological aspect of ancestor; IDA direct assay; IEA electronic annotation; IMP mutant phenotype; NAS non-traceable author statement

Genes annotated directly (9):
- dinB: enables, IDA PMID:10488344; IEA; IBA
- holC: enables, IDA PMID:9989506; IEA
- holE: enables, IDA PMID:8505306; IEA
- polB: enables, IDA PMID:2684981; IEA; IBA
- dnaE: enables, IDA PMID:2997151; IEA; IBA
- holD: enables, IDA PMID:17210572; IEA
- polA: enables, IDA PMID:13563462; IDA PMID:381283; IMP PMID:4902142; IEA; 1 more
- umuC: enables, IDA PMID:10542196; IBA
- umuD: enables, IDA PMID:12450411

Genes annotated directly: enables, IEA (4):
- dnaN (beta sliding clamp)
- dnaQ
- holA
- holB

Complexes and other annotated entities (3):
- DNA polymerase III holoenzyme complex: enables, NAS PMID:7574479
- DNA polymerase V mutasome complex: enables, IDA PMID:19606142
- DNA polymerase III core complex: enables, IDA PMID:8702818

GO term: DNA-directed DNA polymerase activity
Catalysis of the reaction: deoxynucleoside triphosphate + DNA(n) = diphosphate + DNA(n+1); DNA-template-directed extension of the 3'-end of a DNA strand by one nucleotide at a time.
Identifier: GO:0003887
Parent terms: is a DNA polymerase activity
